Compound: DOMPERIDONE
Species: Homo sapiens
Database: Probes & Drugs

Targets (48):
- HTR2C (5-hydroxytryptamine receptor 2C): cellular pActivity 6.02
- ADRA1B (adrenoceptor alpha 1B): biochemical pActivity 6.93
- ADRA2A (adrenoceptor alpha 2A): cellular pActivity 5.78
- HTR1A (5-hydroxytryptamine receptor 1A): cellular pActivity 5.14
- DRD1 (dopamine receptor D1): biochemical pActivity 5.69
- SLC6A2 (solute carrier family 6 member 2): biochemical pActivity 4.93; cellular pActivity 5.58
- RXRA (retinoid X receptor alpha): biochemical pActivity 5.06
- GMNN (geminin DNA replication inhibitor): biochemical pActivity 4.9
- SCN5A (sodium voltage-gated channel alpha subunit 5): cellular pActivity 5.31
- SLC22A2 (solute carrier family 22 member 2): cellular pActivity 5.1
- OPRK1 (opioid receptor kappa 1): cellular pActivity 5.36
- NFKB1 (nuclear factor kappa B subunit 1): biochemical pActivity 6.85
- KCNH2 (potassium voltage-gated channel subfamily H member 2): biochemical pActivity 6.79; cellular pActivity 7.02
- GLA (galactosidase alpha): biochemical pActivity 4.55
- ADRA1D (adrenoceptor alpha 1D): cellular pActivity 6.12
- SLC6A3 (solute carrier family 6 member 3): biochemical pActivity 5.2
- CHRM1 (cholinergic receptor muscarinic 1): biochemical pActivity 4.88
- HTR2A (5-hydroxytryptamine receptor 2A): inhibitor; biochemical pActivity 7.25; cellular pActivity 7.43
- ADRA1A (adrenoceptor alpha 1A): biochemical pActivity 6.89; cellular pActivity 5.55
- DRD3 (dopamine receptor D3): antagonist; biochemical pActivity 7.35; cellular pActivity 8.21
- PDE4D (phosphodiesterase 4D): biochemical pActivity 5.27
- TSHR (thyroid stimulating hormone receptor): biochemical pActivity 4.8
- DRD2 (dopamine receptor D2): antagonist; biochemical pActivity 8.15; cellular pActivity 8.82; drug target
- ADRB2 (adrenoceptor beta 2): biochemical pActivity 4.96
- HTR2B (5-hydroxytryptamine receptor 2B): cellular pActivity 5.58
- MAPK1 (mitogen-activated protein kinase 1): biochemical pActivity 4.7
- AOX1 (aldehyde oxidase 1): biochemical pActivity 5.92
- SLC47A2 (solute carrier family 47 member 2): cellular pActivity 4.83
- CYP1A2 (cytochrome P450 family 1 subfamily A member 2): biochemical pActivity 5.05
- SLC29A1 (solute carrier family 29 member 1 (Augustine blood group)): biochemical pActivity 4.66
- CYP2D6 (cytochrome P450 family 2 subfamily D member 6 (gene/pseudogene)): biochemical pActivity 5.5
- SLC6A4 (solute carrier family 6 member 4): cellular pActivity 5.65
- LMNA (lamin A/C): biochemical pActivity 5.25
- GHSR (growth hormone secretagogue receptor): biochemical pActivity 4.58
- ADRB1 (adrenoceptor beta 1): biochemical pActivity 4.69
- NR1I2 (nuclear receptor subfamily 1 group I member 2): biochemical pActivity 4.66
- CYP3A4 (cytochrome P450 family 3 subfamily A member 4): biochemical pActivity 4.8
- MEN1 (menin 1): biochemical pActivity 4.75
- ADORA3 (adenosine A3 receptor): biochemical pActivity 4.58
- MTOR (mechanistic target of rapamycin kinase): cellular pActivity 4.78
- OPRM1 (opioid receptor mu 1): biochemical pActivity 5.53; cellular pActivity 5.57
- ADRA2B (adrenoceptor alpha 2B): biochemical pActivity 6.07; cellular pActivity 5.84
- SLC47A1 (solute carrier family 47 member 1): cellular pActivity 5.64
- KMT2A (lysine methyltransferase 2A): biochemical pActivity 4.75
- HIF1A (hypoxia inducible factor 1 subunit alpha): biochemical pActivity 5.6
- HRH1 (histamine receptor H1): biochemical pActivity 5.41; cellular pActivity 6.34
- ADRA2C (adrenoceptor alpha 2C): biochemical pActivity 5.57; cellular pActivity 6.42
- PMP22 (peripheral myelin protein 22): biochemical pActivity 4.17
